Organism: Mus musculus
Source: Alliance of Genome Resources disease annotations
Evidence codes: IEA electronic annotation

Associated genes (1):
- Tmem216 (transmembrane protein 216): implicated via orthology, IEA based on TMEM216 (Hsa)

Disease: Joubert Syndrome 2
A Joubert syndrome characterized by molar tooth sign on brain MRI, hypotonia, developmental delay, oculomotor apraxia, and breathing abnormalities that has material basis in mutation in the TMEM216 gene on chromosome 11q12.2.
Identifier: DOID:0110988
Synonyms: Cerebellooculorenal syndrome 2; CORS2; JBTS2; JOUBERT SYNDROME TYPE 2
Parent terms: is a Joubert syndrome; is a cystic kidney disease; is a Eye Abnormalities
